Structure: anterior gonad arm
Species: Caenorhabditis elegans
Database: Alliance of Genome Resources curated wild-type expression
Description: Anterior lobe of the bi-lobbed hermaphrodite gonad.
Identifier: WBbt:0005374
Parent terms: is a gonad arm; part of hermaphrodite gonad
Child terms with annotated genes: anterior distal tip cell (192); anterior spermatheca (1); anterior spermathecal-uterine junction (13); anterior gonadal sheath cell (5)

Genes expressed here (26):
- rme-6 (Receptor-mediated endocytosis protein 6): (Nematoda Life Stage, RNA in situ) PMID:27602485
- mek-1 (Dual specificity mitogen-activated protein kinase kinase mek-1): (Nematoda Life Stage, RNA in situ) PMID:27602485
- tat-4 (Phospholipid-transporting ATPase): (adult Ce, in situ reporter) PMID:18831765
- pkhm-2 (PH domain-containing protein;RUN domain-containing protein): (Nematoda Life Stage, RNA in situ) PMID:27602485
- tag-123 (Transmembrane 9 superfamily member): (Nematoda Life Stage, RNA in situ) PMID:27602485
- sft-4 (Surfeit locus protein 4 homolog): (Nematoda Life Stage, RNA in situ) PMID:27602485
- ztf-7 (Zinc finger protein ztf-7): (L4 larva Ce, in situ reporter) PMID:22901814
- apa-2 (AP-2 complex subunit alpha): (Nematoda Life Stage, RNA in situ) PMID:27602485
- F20D1.3 (Protein Skeletor): (Nematoda Life Stage, RNA in situ) PMID:27602485
- mbk-1 (Dual specificity tyrosine-phosphorylation-regulated kinase mbk-1): (Nematoda Life Stage, RNA in situ) PMID:27602485
- flwr-1 (Calcium channel flower): (Nematoda Life Stage, RNA in situ) PMID:27602485
- epn-1 (ENTH domain-containing protein): (Nematoda Life Stage, RNA in situ) PMID:27602485
- tbc-1 (TBC1 domain family member 23): (Nematoda Life Stage, RNA in situ) PMID:27602485
- lin-15B (Protein lin-15B): (Nematoda Life Stage, RNA in situ) PMID:27602485
- acdh-7 (Medium-chain specific acyl-CoA dehydrogenase, mitochondrial): (Nematoda Life Stage, RNA in situ) PMID:27602485
- coh-1 (Rad21/Rec8-like protein C-terminal eukaryotic domain-containing protein;Rad21_Rec8 domain-containing protein): (Nematoda Life Stage, RNA in situ) PMID:27602485
- Y54F10BM.3 (Tyrosine-protein phosphatase domain-containing protein): (Nematoda Life Stage, RNA in situ) PMID:27602485
- suca-1 (Succinate--CoA ligase): (Nematoda Life Stage, RNA in situ) PMID:27602485
- nhr-48 (Nuclear hormone receptor family member nhr-48;Nuclear receptor domain-containing protein): (Nematoda Life Stage, RNA in situ) PMID:27602485
- sygl-1 (Ecdysone-induced protein 74EF): (Nematoda Life Stage, in situ reporter) PMID:28648843; (Nematoda Life Stage, RNA in situ) PMID:27602485
- tat-2 (Phospholipid-transporting ATPase): (L4 larva Ce, in situ reporter) PMID:18831765
- gln-6 (glutamine synthetase): (Nematoda Life Stage, RNA in situ) PMID:27602485
- gas-1 (putative NADH dehydrogenase): (Nematoda Life Stage, RNA in situ) PMID:27602485
- R08E3.3 (CCDC22 N-terminal domain-containing protein): (Nematoda Life Stage, RNA in situ) PMID:27602485
- lst-1 (Lateral signaling target 1 protein): (Nematoda Life Stage, RNA in situ) PMID:27602485
- puf-9 (PUM-HD domain-containing protein): (Nematoda Life Stage, RNA in situ) PMID:27602485

Further genes annotated to more specific terms (206):
aak-2, agr-1, air-1, alg-1, ampd-1, ant-1.1, arf-1, ari-1.1, B0507.1, baz-2, blmp-1, C23H4.6, cacn-1, cca-1, cdh-4, ced-10, ced-5, cfim-2, cgef-1, chn-1, cki-1, cog-1, crml-1, csk-1, D2045.9,
daf-1, daf-12, daf-15, daf-3, daf-5, daf-8, ddo-3, ddx-17, dgn-1, din-1, dre-1, dsh-2, ect-2, egl-36, egrh-1, elt-3, enol-1, ephx-1, erd-2.1, ergi-2, evl-20, exc-6, exc-9, F08D12.7, F08G12.1,
F33H2.3, F53E4.1, fax-1, fli-1, frm-4, gem-1, gid-1, glb-12, gly-18, gpa-15, him-4, hlh-12, hlh-2, hsp-4, hst-2, ife-4, imph-1, inx-19, isp-1, K10C3.4, kcc-1, kcc-2, klp-20, lag-2, lat-1,
let-2, let-418, let-60, let-7, lin-12, lin-13, lin-25, lin-4, lnkn-1, lrk-1, lsm-6, madf-11, mai-2, mboa-7, mct-6, mett-10, mig-2, mig-22, mig-5, mig-6, mir-237, mir-240, mir-241, mir-243, mir-246,
mir-247, mir-259, mir-359, mir-53, mir-71, mir-785, mir-786, mir-797, mir-80, mir-83, mir-84, moc-1, mtm-1, nab-1, nduf-9, nhr-112, nhr-20, nid-1, nmy-2, nonu-1, ntfc-1, ntl-2.1, ost-1, otub-1, pak-1,
pars-2, pat-2, pat-4, pcm-1, pde-2, pdhb-1, pha-4, pink-1, pix-1, ppk-1, ppk-2, pptr-1, pqbp-1.1, pxf-1, R02E4.1, R07E5.7, R12E2.13, rab-1, rack-1, rer-1, rnf-121, rpl-24, rpl-32, rpl-34, rpm-1,
rsp-8, sel-10, sel-9, set-2, seu-1, sex-1, sftb-2, siah-1, smo-1, smp-1, snb-1, snr-5, sorb-1, sqv-7, src-1, stn-1, T10B11.6, T24H10.1, tag-77, tat-3, tat-6, tbc-11, tbc-3, ten-1, tmed-10,
tni-1, trak-1, tre-2, ttc-7, uaf-2, ubq-2, unc-27, unc-40, unc-5, unc-50, unc-53, unc-59, unc-61, unc-64, unc-73, unc-80, vab-3, vig-1, vps-37, vps-52, W01A11.1, W08F4.3, wdr-23, wdr-5.1, wrk-1,
wrt-3, xnp-1, Y41D4A.4, Y54F10AL.1, zfp-2, ztf-16
